# rbbp7

Organism: Homo sapiens
Source: Harmonizome dataset GeneRIF Biological Term Annotations
Set type: biological term
Association: gene-biological term associations from literature-supported statements describing functions of genes
Measurement: association by literature curation

retinoblastoma binding protein 7. This protein is a ubiquitously expressed nuclear protein and belongs to a highly conserved subfamily of WD-repeat proteins. It is found among several proteins that binds directly to retinoblastoma protein, which regulates cell proliferation. The encoded protein is found in many histone deacetylase complexes, including mSin3 co-repressor complex. It is also present in protein complexes involved in chromatin assembly. This protein can interact with BRCA1 tumor-suppressor gene and may have a role in the regulation of cell proliferation and differentiation. Two transcript variants encoding different isoforms have been found for this gene. [provided by RefSeq, Nov 2010] (NCBI Entrez Gene Database, 5931)

Genes (2):
- APC (APC regulator of Wnt signaling pathway)
- SALL2 (spalt like transcription factor 2)
